Organism: Homo sapiens
Source: Probes & Drugs

Targets (7):
- MAPK14 (mitogen-activated protein kinase 14): inhibitor; biochemical pActivity 8.0
- NLK (nemo like kinase): inhibitor; biochemical pActivity 5.83
- PIP4K2C (phosphatidylinositol-5-phosphate 4-kinase type 2 gamma): inhibitor; biochemical pActivity 5.68
- MAPK11 (mitogen-activated protein kinase 11): inhibitor; biochemical pActivity 6.36
- MAPK8 (mitogen-activated protein kinase 8): inhibitor; biochemical pActivity 5.97
- MAPK10 (mitogen-activated protein kinase 10): inhibitor; biochemical pActivity 7.16
- MAPK9 (mitogen-activated protein kinase 9): inhibitor; biochemical pActivity 6.43

Compound: RO3309180-001
